Organism: Xenopus tropicalis
Source: Gene Ontology annotations
Aspect: cellular component
Evidence codes: IBA biological aspect of ancestor

Genes annotated directly: part of, IBA (6):
cnga1, cnga2, cnga3, cnga4, cngb1, cngb3

GO term: intracellular cyclic nucleotide activated cation channel complex
A protein complex that forms a transmembrane channel through which cations ions may pass in response to an intracellular cyclic nucleotide binding to the channel complex or one of its constituent parts.
Identifier: GO:0017071
Parent terms: is a cation channel complex
